microRNA set: regulation of protein transport (GO:0051223)
Species: Homo sapiens
Database: miEAA, GO Annotations indirect mature

microRNAs (145):
- hsa-let-7b-5p
- hsa-miR-101-3p
- hsa-miR-103a-3p
- hsa-miR-107
- hsa-miR-1185-5p
- hsa-miR-1202
- hsa-miR-1224-3p
- hsa-miR-1224-5p
- hsa-miR-1236-3p
- hsa-miR-1238-3p
- hsa-miR-1260a
- hsa-miR-1260b
- hsa-miR-1273h-5p
- hsa-miR-1283
- hsa-miR-1285-3p
- hsa-miR-129-1-3p
- hsa-miR-129-2-3p
- hsa-miR-136-5p
- hsa-miR-140-3p
- hsa-miR-149-3p
- hsa-miR-155-3p
- hsa-miR-155-5p
- hsa-miR-15a-5p
- hsa-miR-15b-5p
- hsa-miR-16-5p
- hsa-miR-186-5p
- hsa-miR-1910-5p
- hsa-miR-193b-3p
- hsa-miR-195-5p
- hsa-miR-196a-3p
- hsa-miR-197-3p
- hsa-miR-203b-3p
- hsa-miR-205-5p
- hsa-miR-21-5p
- hsa-miR-302c-5p
- hsa-miR-30a-5p
- hsa-miR-30b-3p
- hsa-miR-30c-1-3p
- hsa-miR-30c-2-3p
- hsa-miR-30c-5p
- hsa-miR-3120-5p
- hsa-miR-3122
- hsa-miR-3143
- hsa-miR-3165
- hsa-miR-3174
- hsa-miR-3187-5p
- hsa-miR-3192-5p
- hsa-miR-335-5p
- hsa-miR-34a-5p
- hsa-miR-3605-5p
- hsa-miR-3614-3p
- hsa-miR-363-5p
- hsa-miR-3664-5p
- hsa-miR-3672
- hsa-miR-3679-5p
- hsa-miR-3689a-3p
- hsa-miR-3689b-3p
- hsa-miR-3689c
- hsa-miR-3689d
- hsa-miR-3692-3p
- hsa-miR-371a-5p
- hsa-miR-371b-5p
- hsa-miR-372-5p
- hsa-miR-373-5p
- hsa-miR-377-5p
- hsa-miR-3913-5p
- hsa-miR-3915
- hsa-miR-3972
- hsa-miR-412-3p
- hsa-miR-424-5p
- hsa-miR-4280
- hsa-miR-4282
- hsa-miR-4317
- hsa-miR-4433a-3p
- hsa-miR-450a-1-3p
- hsa-miR-4522
- hsa-miR-455-3p
- hsa-miR-4667-3p
- hsa-miR-4687-5p
- hsa-miR-4689
- hsa-miR-4728-5p
- hsa-miR-4753-3p
- hsa-miR-492
- hsa-miR-497-5p
- hsa-miR-5006-5p
- hsa-miR-5186
- hsa-miR-5189-5p
- hsa-miR-5697
- hsa-miR-582-5p
- hsa-miR-6072
- hsa-miR-6073
- hsa-miR-6086
- hsa-miR-612
- hsa-miR-6134
- hsa-miR-616-5p
- hsa-miR-6499-3p
- hsa-miR-6504-3p
- hsa-miR-6510-3p
- hsa-miR-6513-5p
- hsa-miR-6515-3p
- hsa-miR-6516-5p
- hsa-miR-656-3p
- hsa-miR-661
- hsa-miR-670-3p
- hsa-miR-6745
- hsa-miR-6754-3p
- hsa-miR-6758-3p
- hsa-miR-6771-3p
- hsa-miR-6779-3p
- hsa-miR-6779-5p
- hsa-miR-6780a-5p
- hsa-miR-6785-5p
- hsa-miR-6788-5p
- hsa-miR-6794-3p
- hsa-miR-6799-5p
- hsa-miR-6802-3p
- hsa-miR-6807-5p
- hsa-miR-6809-3p
- hsa-miR-6817-3p
- hsa-miR-6837-3p
- hsa-miR-6838-5p
- hsa-miR-6845-3p
- hsa-miR-6851-5p
- hsa-miR-6858-5p
- hsa-miR-6860
- hsa-miR-6864-3p
- hsa-miR-6873-3p
- hsa-miR-6880-5p
- hsa-miR-6883-5p
- hsa-miR-6886-3p
- hsa-miR-6887-3p
- hsa-miR-6888-3p
- hsa-miR-6888-5p
- hsa-miR-6891-3p
- hsa-miR-7106-5p
- hsa-miR-7110-3p
- hsa-miR-7158-3p
- hsa-miR-767-5p
- hsa-miR-7847-3p
- hsa-miR-873-3p
- hsa-miR-887-5p
- hsa-miR-921
- hsa-miR-939-3p
- hsa-miR-942-5p
- hsa-miR-98-5p
